Organism: Homo sapiens
Source: Enrichr library Rummagene signatures
Set type: gene sets mined from supplementary tables of open-access papers
Resource: https://rummagene.com/

Labelled down (467):
RAB31, DUSP12, RIOK3, MCM5, TCF19, TSPO, STT3A, DDX1, ST6GALNAC4, MGST3, ACADSB, DESI2, FZD7, SLC48A1, IGBP1, VCAN, DENND6A, IGF2BP3, TPI1, CHUK, MED21, FAM222B, SLC16A3, WDFY1, DCTD,
RAI14, FOSL1, UGCG, USP3, MBOAT1, IL23A, SLC35E1, SLC2A8, TMEM160, AHCYL1, BSDC1, IMPDH1, ABCA1, PPP4R3A, CLSPN, CERK, DUSP5, ZNF511, ELF4, IFITM2, S1PR3, SFXN3, BNIP3, NFKB1, PNRC2,
FBXO46, IL1RAP, ZNF329, SLC29A1, ECSIT, KITLG, IFITM3, TMEM263, PLAT, SMIM3, EXOSC2, IFIT3, INAVA, CCNE1, STARD7, CDC42SE2, METTL4, NCKIPSD, KIF15, STC1, GALNT11, PMPCA, MYCBP2, SATB2, RAP2A,
CEMIP, KIF5B, TYRO3, PRORP, TMEM123, MICA, BCL2L13, TMED3, DPAGT1, ALG12, NFATC3, WDR62, MITF, NDFIP2, GID4, PHAF1, GIT1, CAMSAP2, KDM7A, DSEL, KCTD2, RRN3P2, FBXW2, LOX, PHF5A,
CEP120, CERS6, BCAS2, SLCO2A1, PITPNM1, NEMP1, TNS4, NAB1, GOT2, ETV5, DERPC, OAT, ADGRG6, FHL1, PXK, LYRM1, H2AX, TLCD4, MICB, KIF18B, ECE1, ST6GALNAC6, OAS3, RC3H2, SLC41A1,
ANTXR1, PSMD10, SDF4, ADAP1, STAC, TBC1D13, TNFRSF10D, SMIM13, CHD9, STRN3, ZDHHC13, SPG21, LASP1, IRS2, RAD51, STIM2, RADX, WDFY3, NDST1, GJB3, LNPK, BMPR2, POLQ, TMTC4, WRAP53,
TMTC3, ATP6V0B, UBA2, KPNA3, VLDLR, KCNS3, TAF13, KIF5C, SLCO4A1, ZDHHC21, BPNT2, EEF2, ANKH, DIPK2A, FBXL14, OCRL, IQSEC1, CAPZA1, MAST4, MTA2, SEMA7A, ANGPTL2, BAG2, YEATS4, PAQR3,
PIKFYVE, SLC12A7, RTKN2, F3, EDN2, AP1AR, ANTXR2, REPS2, RCOR1, LDLRAP1, PFKFB3, SLC2A1, ILRUN, ASAP1, DUSP7, ATP6V0A2, RAB8A, SEMA4C, NCAPD3, TMEM64, STIMATE, PITPNB, RAP1GDS1, RNFT1, SEPTIN11,
PDLIM4, TSPAN4, HK2, MMP13, ATP2B1, PCYOX1, PAPOLG, SLC30A9, CDK2, ELOVL6, LBR, MAP2K1, TOR1B, EGFL7, CDCP1, RASSF3, AKR1B1, THBS1, NPBWR1, SPRED2, PTEN, ELMO2, CDCA4, KDM1B, TMEM181,
MRPS27, RRAS2, TSPAN14, QPCT, ATP7A, CSF2, STING1, MTFR1, CHSY1, TYK2, ARPC1B, ABCC1, SLBP, ATP13A2, PFKP, EVI2B, ORMDL1, RPSA, CEMIP2, IFIT2, CTBP2, YTHDF3, TNFRSF21, GYG1, SMARCA4,
PM20D2, PORCN, PFKFB4, CANT1, PTPN3, PRPS2, SNRNP25, IL33R, YWHAZ, MADD, ADAM8, CASP3, CARNMT1, PTHLH, CCSAP, P4HA1, CDC42, SEC14L2, PALS1, TMTC2, G0S2, FOXD1, ATP13A3, PRDM8, MASTL,
KCTD20, SDHD, EVC, SLC25A10, CMTM3, BRWD3, ALKBH5, RPL14, BIRC2, NAA60, GDE1, LANCL1, TMEM63B, TNFRSF10A, MLX, TMEM43, SQSTM1, SRD5A1, BLTP2, EYA4, SLC26A2, CHFR, MRPL18, FERMT1, AFAP1L2,
NEDD8, EDEM2, CD82, TMEM106C, WWTR1, IGSF3, PIK3CB, RAB3B, FAM117B, SDF2, ANGPTL4, TNFRSF10C, SGCB, PROM2, STAMBP, HMGA2, COPS7B, HEG1, PPIB, SRC, SORD, TMEM158, PPP1R8, KLHL42, ADAT1,
RPS6KA1, IGBP1C, RNF166, DUSP4, TIMP2, SLC10A3, HIF1A, SLC39A8, MLLT1, TRAF1, ATP2B4, PLEKHA3, LRBA, ATRAID, ARFIP2, MYD88, TGFBI, UBE2G2, NDRG1, PDPR, SLC36A1, SNAP23, RBMX, YDJC, S100A3,
NHP2, SLC16A2, SLC43A3, FAM171B, ARHGAP1, KLHL2, TIA1, AXL, UBR3, ARF3, TNFRSF10B, TRMT13, RPRD1B, ARHGAP42, EMSY, MET, GPATCH11, HMOX1, TRIM14, NDUFAF3, RPSA2, TBC1D8, KIAA1549, ARID3B, MRPL34,
SERPINE1, CNOT6, NTAN1, PIP4K2A, NDEL1, MAPK1, USP6NL, WSB2, NOP10, SLC25A22, DDX41, PTH2R, SLC9A7, ERO1B, UBE2S, FAM168A, HEBP1, TTL, TTC19, LIF, RAPGEF6, LRRC1, APPL1, YARS1, CHTF8,
PDK4, SLC20A1, CLCN4, MMD, NAT10, LEMD2, DSCC1, TATDN2, GNB4, SPRED1, FAS, PIAS1, NAV1, CDC45, ARPC1A, ETV1, MXRA8, DONSON, FBXO41, HIVEP2, SUCLG2, CHML, ORC6, RAB40C, SRCAP,
KIF14, PIEZO1, LACC1, TXNDC11, FRMD6, PLEKHG4, ITGB4, MDH2, NUP58, ITGA2, SERTAD2, POGLUT3, DCAF11, VPS25, RRN3, STK4, NOTCH1, NDC1, CTBP1, REV3L, HPS5, TTYH3, SLC38A9, ARL13B, TRAM2,
MAP7D3, ATG9A, TMEM132A, EXO1, CSF1, SLC35D2, GJA1, QSER1, ADIPOR2, CLN6, STC2, PARP12, IQGAP3, ENO2, SUV39H1, CCND1, CDC50B

Gene set: PMC9375433-13073 2022 1089 MOESM5 ESM.xlsx-down-regulated genes-Table S5 Differentially Expressed Genes Between siAKR1B1 And NC Samples Down Regulated Genes In siAKR1B1 Samples
Study: PMC9375433
